# CCGAUUU

Organism: Rattus norvegicus
Source: miEAA, miRBase Seed family mature

microRNAs (1):
rno-miR-3556b
